abnormal glycogen level
Mus musculus (genes given as human orthologs), Harmonizome dataset MPO Gene-Phenotype Associations

any anomaly in the concentration of this readily converted carbohydrate reserve, found in most tissues of the body, especially liver and muscle (Mammalian Phenotype Ontology, MP_0005437)

Link: http://www.informatics.jax.org/searches/Phat.cgi?id=MP:0005437
Set type: phenotype
Association: gene-phenotype associations from phenotyping studies of knockout mice
Measurement: association by various assays depending on phenotype

Genes (87):
- ZBTB20 (zinc finger and BTB domain containing 20)
- NCOR1 (nuclear receptor corepressor 1)
- MARK3 (microtubule affinity regulating kinase 3)
- SCG5 (secretogranin V)
- MLXIPL (MLX interacting protein like)
- ATXN2 (ataxin 2)
- LEPR (leptin receptor)
- SLC2A4 (solute carrier family 2 member 4)
- WHRN (whirlin)
- SC5D (sterol-C5-desaturase)
- PEX11B (peroxisomal biogenesis factor 11 beta)
- CRTC2 (CREB regulated transcription coactivator 2)
- PDK4 (pyruvate dehydrogenase kinase 4)
- HIF1A (hypoxia inducible factor 1 subunit alpha)
- PPP1R3C (protein phosphatase 1 regulatory subunit 3C)
- ADCYAP1 (adenylate cyclase activating polypeptide 1)
- GRB10 (growth factor receptor bound protein 10)
- GAA (alpha glucosidase)
- IRS2 (insulin receptor substrate 2)
- MAN2C1 (mannosidase alpha class 2C member 1)
- PLAU (plasminogen activator, urokinase)
- PPARA (peroxisome proliferator activated receptor alpha)
- PCK1 (phosphoenolpyruvate carboxykinase 1)
- ACTA1 (actin alpha 1, skeletal muscle)
- H6PD (hexose-6-phosphate dehydrogenase/glucose 1-dehydrogenase)
- EPM2A (EPM2A glucan phosphatase, laforin)
- PPP1R3A (protein phosphatase 1 regulatory subunit 3A)
- FSTL3 (follistatin like 3)
- CREBBP (CREB binding lysine acetyltransferase)
- LPIN1 (lipin 1)
- PRKAG3 (protein kinase AMP-activated non-catalytic subunit gamma 3)
- NPY1R (neuropeptide Y receptor Y1)
- GBE1 (1,4-alpha-glucan branching enzyme 1)
- ABCB11 (ATP binding cassette subfamily B member 11)
- CALR (calreticulin)
- DNAJC15 (DnaJ heat shock protein family (Hsp40) member C15)
- KLF15 (KLF transcription factor 15)
- GYS1 (glycogen synthase 1)
- AFP (alpha fetoprotein)
- NHLRC1 (NHL repeat containing E3 ubiquitin protein ligase 1)
- PIK3CB (phosphatidylinositol-4,5-bisphosphate 3-kinase catalytic subunit beta)
- GCK (glucokinase)
- CD36 (CD36 molecule (CD36 blood group))
- INSR (insulin receptor)
- NCOA3 (nuclear receptor coactivator 3)
- TWIST2 (twist family bHLH transcription factor 2)
- PNPLA2 (patatin like domain 2, triacylglycerol lipase)
- GYS2 (glycogen synthase 2)
- OSMR (oncostatin M receptor)
- PHKA1 (phosphorylase kinase regulatory subunit alpha 1)
- FOXO1 (forkhead box O1)
- PRKAA2 (protein kinase AMP-activated catalytic subunit alpha 2)
- CKM (creatine kinase, M-type)
- ACACB (acetyl-CoA carboxylase beta)
- FSTL1 (follistatin like 1)
- FABP3 (fatty acid binding protein 3)
- HSD11B1 (hydroxysteroid 11-beta dehydrogenase 1)
- STK40 (serine/threonine kinase 40)
- PRKAB2 (protein kinase AMP-activated non-catalytic subunit beta 2)
- LIFR (LIF receptor subunit alpha)
- EIF2AK3 (eukaryotic translation initiation factor 2 alpha kinase 3)
- ACADVL (acyl-CoA dehydrogenase very long chain)
- FGF21 (fibroblast growth factor 21)
- GJB1 (gap junction protein beta 1)
- CTHRC1 (collagen triple helix repeat containing 1)
- BCS1L (BCS1 ubiquinol-cytochrome c reductase complex chaperone)
- IL6ST (interleukin 6 cytokine family signal transducer)
- OPA3 (outer mitochondrial membrane lipid metabolism regulator OPA3)
- GCKR (glucokinase regulator)
- LIPE (lipase E, hormone sensitive type)
- GSK3A (glycogen synthase kinase 3 alpha)
- PFKM (phosphofructokinase, muscle)
- PCCA (propionyl-CoA carboxylase subunit alpha)
- CEBPA (CCAAT enhancer binding protein alpha)
- FNIP1 (folliculin interacting protein 1)
- SAMD4A (sterile alpha motif domain containing 4A)
- RPS6KA3 (ribosomal protein S6 kinase A3)
- DGAT2 (diacylglycerol O-acyltransferase 2)
- ADRA1B (adrenoceptor alpha 1B)
- EPM2AIP1 (EPM2A interacting protein 1)
- SLC37A4 (solute carrier family 37 member 4)
- MIR122 (microRNA 122)
- CXADR (CXADR cell adhesion molecule)
- G6PC1 (glucose-6-phosphatase catalytic subunit 1)
- CAV1 (caveolin 1)
- TUB (TUB bipartite transcription factor)
- GNMT (glycine N-methyltransferase)
